Gene list: purine nucleotide transport
Species: Homo sapiens
Database: Harmonizome dataset GO Biological Process Annotations
Description: The directed movement of a purine nucleotide, any compound consisting of a purine nucleoside esterified with (ortho)phosphate, into, out of or within a cell. (Gene Ontology, GO_0015865)
Link: http://amigo.geneontology.org/amigo/term/GO:0015865
Set type: biological process
Association: gene-biological process associations from curated gene annotations
Measurement: association by literature curation

Genes (9):
- ABCC11 (ATP binding cassette subfamily C member 11)
- CALHM1 (calcium homeostasis modulator 1)
- GJA1 (gap junction protein alpha 1)
- SLC25A17 (solute carrier family 25 member 17)
- SLC25A23 (solute carrier family 25 member 23)
- SLC25A24 (solute carrier family 25 member 24)
- SLC25A42 (solute carrier family 25 member 42)
- SLC25A6 (solute carrier family 25 member 6)
- SLC35B2 (solute carrier family 35 member B2)
